# G06247RL

Organism: Homo sapiens
Source: Harmonizome dataset GlyGen Glycosylated Proteins
Set type: glycan
Association: protein-ligand (chemical) associations curated from protein association studies
Measurement: association by literature curation

Genes (52):
- FLNB (filamin B)
- VTN (vitronectin)
- KNG1 (kininogen 1)
- MPO (myeloperoxidase)
- CPB2 (carboxypeptidase B2)
- SELENOP (selenoprotein P)
- AZGP1 (alpha-2-glycoprotein 1, zinc-binding)
- ATRN (attractin)
- APOH (apolipoprotein H)
- SERPING1 (serpin family G member 1)
- AFM (afamin)
- SERPIND1 (serpin family D member 1)
- LRG1 (leucine rich alpha-2-glycoprotein 1)
- ITIH4 (inter-alpha-trypsin inhibitor heavy chain 4)
- APOM (apolipoprotein M)
- APOB (apolipoprotein B)
- SCARB2 (scavenger receptor class B member 2)
- UGT2B15 (UDP glucuronosyltransferase family 2 member B15)
- SERPINA1 (serpin family A member 1)
- HPX (hemopexin)
- CLU (clusterin)
- GGT2P (gamma-glutamyltransferase 2, pseudogene)
- IGHA2 (immunoglobulin heavy constant alpha 2 (A2m marker))
- CBLN4 (cerebellin 4 precursor)
- SERPINA6 (serpin family A member 6)
- ORM2 (orosomucoid 2)
- ACP3 (acid phosphatase 3)
- LGALS3BP (galectin 3 binding protein)
- ACAN (aggrecan)
- HP (haptoglobin)
- IFNAR2 (interferon alpha and beta receptor subunit 2)
- SERPINF2 (serpin family F member 2)
- F3 (coagulation factor III, tissue factor)
- TRAPPC8 (trafficking protein particle complex subunit 8)
- SERPINA3 (serpin family A member 3)
- BTD (biotinidase)
- CACNA2D1 (calcium voltage-gated channel auxiliary subunit alpha2delta 1)
- SERPINA4 (serpin family A member 4)
- AHSG (alpha 2-HS glycoprotein)
- VWF (von Willebrand factor)
- CFH (complement factor H)
- F13B (coagulation factor XIII B chain)
- CNDP1 (carnosine dipeptidase 1)
- LAMP1 (lysosome associated membrane protein 1)
- C4BPA (complement component 4 binding protein alpha)
- CFI (complement factor I)
- ORM1 (orosomucoid 1)
- CP (ceruloplasmin)
- A1BG (alpha-1-B glycoprotein)
- F2 (coagulation factor II, thrombin)
- PON1 (paraoxonase 1)
- SERPINA10 (serpin family A member 10)

Link: https://glygen.org/glycan/G06247RL
